Organism: Saccharomyces cerevisiae
Source: YeastEnrichr library InterPro Domains 2019
Set type: genes whose proteins contain a domain or belong to a family

Genes (34):
AFG2 AFG3 BCS1 BMS1 CDC48 CTF18 HSP104 HSP78 MCX1 MGS1 MSP1 ORC1 PCH2 PEX1 PEX6 PIM1 RFC1 RFC2 RFC3 RFC4 RIX7 RPT1 RPT2 RPT3 RPT4
RPT5 RPT6 SAP1 SEC18 VPS4 YME1 YTA12 YTA6 YTA7

Set: ATPase, AAA-type, core
